Organism: Mus musculus
Source: miEAA, miRBase Seed family mature

microRNAs (1):
mmu-miR-7671-3p

microRNA set: AGCGGGC
